Disease: Myokymia
Species: Homo sapiens
Database: DisGeNET, all sources
UMLS: C0684219
Class: Sign or Symptom

Score 0.3 or more (2):
KCNA1, KCNQ2

Score 0.1 to 0.3 (6):
- JAG1 (jagged canonical Notch ligand 1)
- GSN (gelsolin)
- HINT1 (histidine triad nucleotide binding protein 1)
- UCHL1 (ubiquitin C-terminal hydrolase L1)
- MORC2 (MORC family CW-type zinc finger 2)
- PNKD (PNKD metallo-beta-lactamase domain containing)

Score below 0.1, mostly text-mined (7):
ADCY5, CACNA1A, KCNA5, KCNA6, ATXN3, PMP22, LGI1
